# very-long-chain 3-oxoacyl-CoA reductase activity

Organism: Xenopus laevis
Source: Gene Ontology annotations
Aspect: molecular function
Evidence codes: IEA electronic annotation

Catalysis of the reaction: a very-long-chain (3R)-3-hydroxyacyl-CoA + NADP+ = a very-long-chain 3-oxoacyl-CoA + H+ + NADPH. This reaction is the second (reduction) step of the four-step fatty acid elongation cycle in the endoplasmic reticulum that extends fatty acids of C-16 or longer with an additional 2-C unit.

Genes annotated directly: enables, IEA (5):
hsd17b12.L, hsd17b12.S, hsd17b3.L, hsdl1.L, XB5863530.S

Identifier: GO:0141040
Parent terms: is a oxidoreductase activity, acting on the CH-OH group of donors, NAD or NADP as acceptor
